Organism: Schizosaccharomyces pombe
Source: PomBase single-locus phenotype annotations

Genes whose perturbation gives this phenotype (1):
- pka1 (cAMP-dependent protein kinase catalytic subunit Pka1): pka1+ (wild_type, Overexpression, microscopy) PMID:21869531

Phenotype: increased pseudohyphal growth during cellular hyperosmotic response
A cellular process phenotype in which the occurrence of pseudohyphal growth is increased during a cellular hyperosmotic response.
Identifier: FYPO:0000553
Parent terms: is a increased pseudohyphal growth
